Relations of Homo sapiens RSPO4 in curated interaction databases, through Pathway Commons

RSPO4 interacts with ANKRD11 (IntAct/BioGRID) [PMID 32296183]; DHX57 (IntAct/BioGRID) [PMID 32296183]; GNG13 (IntAct/BioGRID) [PMID 32296183]; GPSM3 (IntAct/BioGRID) [PMID 32296183]; GUCD1 (IntAct/BioGRID) [PMID 32296183]; HGS (IntAct/BioGRID) [PMID 32296183]; KLHL38 (IntAct/BioGRID) [PMID 32296183]; LGR4 (BioGRID) [PMID 24050775, 25504990, 29752411]; MAPK9 (IntAct/BioGRID) [PMID 32296183]; MKRN3 (IntAct/BioGRID) [PMID 32296183]; PIH1D2 (IntAct/BioGRID) [PMID 32296183]; STK16 (IntAct/BioGRID) [PMID 32296183]; USP20 (BioGRID) [PMID 32296183]; ZNF330 (IntAct/BioGRID) [PMID 32296183]; ZNF77 (IntAct/BioGRID) [PMID 32296183].